Compounds and their targets, DGIdb
Organism: Homo sapiens

AZALANSTAT: CYP51A1 (inhibitor; GuideToPharmacology); CYP19A1 (inhibitor; GuideToPharmacology)
TDE: CYP7B1 (NCI)
ANTI-DIABETIC AGENT: CYP7B1 (NCI)
CINALUKAST: CYSLTR1 (TEND, TTD, TdgClinicalTrial); CYP3A4 (DTC); HSD17B10 (DTC)
NEDOCROMIL: CYSLTR1 (TEND, TdgClinicalTrial); GLCCI1 (PharmGKB)
MASILUKAST: CYSLTR1 (TTD)
LM-1507.NA: CYSLTR1 (TTD)
Claritin/Singulair: CYSLTR1 (TTD)
KP-496: CYSLTR1 (TTD); TBXA2R (TTD)
YM-57158: CYSLTR1 (TTD); TBXA2R (TTD)
N-METHYL LTC4: CYSLTR1 (agonist; GuideToPharmacology); CYSLTR2 (agonist; GuideToPharmacology)
PRANLUKAST: CYSLTR1 (inhibitor; ChEMBL, GuideToPharmacology, PharmGKB, TEND, TTD, TdgClinicalTrial); CYSLTR2 (inhibitor; GuideToPharmacology)
CR-3465: CYSLTR1 (inhibitor; ChEMBL, TTD)
SULUKAST: CYSLTR1 (inhibitor; GuideToPharmacology)
TRIPLE MODULATOR 10 [PMID: 29878767]: CYSLTR1 (inhibitor; GuideToPharmacology); EPHX2 (inhibitor; GuideToPharmacology); PPARG (agonist; GuideToPharmacology)
VERLUKAST: CYSLTR1 (inhibitor; GuideToPharmacology); SLCO2B1 (inhibitor; GuideToPharmacology)
IRALUKAST: CYSLTR1 (inhibitor; GuideToPharmacology, TTD); CYSLTR2 (inhibitor; GuideToPharmacology)
BAY-X-7195: CYSLTR2 (TTD); CYSLTR1 (TTD)
BAYU9773: CYSLTR2 (agonist, inhibitor; GuideToPharmacology); CYSLTR1 (inhibitor; GuideToPharmacology)
[3H]LTC4: CYSLTR2 (agonist; GuideToPharmacology)
LTE4: CYSLTR2 (agonist; GuideToPharmacology); CYSLTR1 (agonist; GuideToPharmacology)
HAMI3379: CYSLTR2 (inhibitor; GuideToPharmacology)
ONO-2570366: CYSLTR2 (inhibitor; GuideToPharmacology)
BAYCYSLT2: CYSLTR2 (inhibitor; GuideToPharmacology); CYSLTR1 (inhibitor; GuideToPharmacology)
ICI198615: CYSLTR2 (inhibitor; GuideToPharmacology); CYSLTR1 (inhibitor; GuideToPharmacology)
COMPOUND 15B [PMID: 31811124]: CYSLTR2 (inhibitor; GuideToPharmacology); CYSLTR1 (inhibitor; GuideToPharmacology)
COMPOUND 13E [PMID: 31811124]: CYSLTR2 (inhibitor; GuideToPharmacology); CYSLTR1 (inhibitor; GuideToPharmacology)
POBILUKAST: CYSLTR2 (inhibitor; GuideToPharmacology); CYSLTR1 (inhibitor; GuideToPharmacology)
PMID29053063-Compound-15: DAGLA (TTD); FAAH (TTD); MGLL (TTD)
DH376: DAGLA (inhibitor; GuideToPharmacology); DAGLB (inhibitor; GuideToPharmacology)
RHC80267: DAGLA (inhibitor; GuideToPharmacology); DAGLB (inhibitor; GuideToPharmacology)
DO34: DAGLA (inhibitor; GuideToPharmacology); DAGLB (inhibitor; GuideToPharmacology)
KT-109: DAGLA (inhibitor; GuideToPharmacology); DAGLB (inhibitor; GuideToPharmacology); ABHD6 (inhibitor; GuideToPharmacology)
LEI105: DAGLB (inhibitor; GuideToPharmacology); DAGLA (inhibitor; GuideToPharmacology)
5-CARBOXYFURO[3,2-B]PYRROLE: DAO (DTC)
THIOPHENE-3-CARBOXYLIC ACID: DAO (DTC)
LUVADAXISTAT: DAO (TTD)
DAPK INHIBITOR 13: DAPK3 (inhibitor; GuideToPharmacology)
ETAMICASTAT: DBH (TTD)
Nepicastat oral: DBH (TTD)
